# neurotransmitter receptor metabolic process (GO:0045213)

Organism: Drosophila melanogaster
Source: FlyEnrichr library GO Biological Process GeneRIF
Set type: genes linked to the term through PubMed papers that mention both

Genes (11):
5-HT2B, Dop1R2, Fbxl4, Gr22e, Gr33a, Gr64f, Ir25a, Ir76b, peb, PlexB, Sema2b
